neuron fate specification
Xenopus laevis, Gene Ontology annotations

The process in which a cell becomes capable of differentiating autonomously into a neuron in an environment that is neutral with respect to the developmental pathway. Upon specification, the cell fate can be reversed.

Identifier: GO:0048665
Parent terms: is a cell fate specification; part of neuron fate commitment
Child terms with annotated genes: spinal cord motor neuron cell fate specification (6)
Aspect: biological process
Evidence codes: IEA electronic annotation; ISS sequence or structural similarity

Genes annotated directly (4):
- ascl1.L (achaete-scute family bHLH transcription factor 1 L homeolog): acts upstream of or within, ISS
- isl1.S (ISL LIM homeobox 1 S homeolog): acts upstream of or within, IEA
- isl2.L (ISL LIM homeobox 2 L homeolog): acts upstream of or within, IEA
- isl2.S (ISL LIM homeobox 2 S homeolog): acts upstream of or within, IEA

Further genes annotated to more specific terms (6):
- ventx2.L (VENT homeobox 2 gene 1 L homeolog)
- mnx1.S (motor neuron and pancreas homeobox 1 S homeolog)
- ventx2.2.L (VENT homeobox 2, gene 2 L homeolog)
- ventx2.2.S (VENT homeobox 2, gene 2 S homeolog)
- mnx1.L (motor neuron and pancreas homeobox 1 L homeolog)
- ventx2.S (VENT homeobox 2 gene 1 S homeolog)
